protein complex involved in cell adhesion
Homo sapiens, Harmonizome dataset COMPARTMENTS Curated Protein Localization Evidence Scores

Any protein complex that is capable of carrying out some part of the process of cell-cell adhesion. (Gene Ontology, GO_0098636)

Set type: cellular component
Association: protein-cellular component associations by integrating evidence from manual literature curation
Measurement: association by literature curation

Genes (29):
- ITGB1 (integrin subunit beta 1)
- ITGAV (integrin subunit alpha V)
- ITGB3 (integrin subunit beta 3)
- ITGB5 (integrin subunit beta 5)
- ITGB7 (integrin subunit beta 7)
- ITGAL (integrin subunit alpha L)
- ITGB2 (integrin subunit beta 2)
- ITGB8 (integrin subunit beta 8)
- ITGA10 (integrin subunit alpha 10)
- ITGA11 (integrin subunit alpha 11)
- ITGA1 (integrin subunit alpha 1)
- ITGA2 (integrin subunit alpha 2)
- ITGA3 (integrin subunit alpha 3)
- ITGA4 (integrin subunit alpha 4)
- ITGA8 (integrin subunit alpha 8)
- ITGA9 (integrin subunit alpha 9)
- ITGAD (integrin subunit alpha D)
- ITGB6 (integrin subunit beta 6)
- ITGB4 (integrin subunit beta 4)
- TSPAN32 (tetraspanin 32)
- LYN (LYN proto-oncogene, Src family tyrosine kinase)
- ITGAE (integrin subunit alpha E)
- ITGAM (integrin subunit alpha M)
- ITGAX (integrin subunit alpha X)
- ITGA7 (integrin subunit alpha 7)
- ITGA6 (integrin subunit alpha 6)
- ITGA5 (integrin subunit alpha 5)
- NPNT (nephronectin)
- ITGA2B (integrin subunit alpha 2b)
